Organism: Homo sapiens
Source: Enrichr library Rummagene kinases
Set type: gene sets mined from supplementary tables of open-access papers
Resource: https://rummagene.com/

Genes (98):
- LRRC14B (leucine rich repeat containing 14B)
- ZNF385B (zinc finger protein 385B)
- BEST3 (bestrophin 3)
- GJA1 (gap junction protein alpha 1)
- BMX (BMX non-receptor tyrosine kinase)
- IL1RAPL1 (interleukin 1 receptor accessory protein like 1)
- PPP1R1C (protein phosphatase 1 regulatory inhibitor subunit 1C)
- UGT2B15 (UDP glucuronosyltransferase family 2 member B15)
- GALNTL6 (polypeptide N-acetylgalactosaminyltransferase like 6)
- VIPR2 (vasoactive intestinal peptide receptor 2)
- DNAH11 (dynein axonemal heavy chain 11)
- NFXL1 (nuclear transcription factor, X-box binding like 1)
- CACNB2 (calcium voltage-gated channel auxiliary subunit beta 2)
- LHFPL6 (LHFPL tetraspan subfamily member 6)
- CCBE1 (collagen and calcium binding EGF domains 1)
- ADAMTS1 (ADAM metallopeptidase with thrombospondin type 1 motif 1)
- UGT2B17 (UDP glucuronosyltransferase family 2 member B17)
- PBX1 (PBX homeobox 1)
- REV1 (REV1 DNA directed polymerase)
- LRP4 (LDL receptor related protein 4)
- PKP4 (plakophilin 4)
- UGT2B28 (UDP glucuronosyltransferase family 2 member B28)
- ITGA3 (integrin subunit alpha 3)
- IL17RD (interleukin 17 receptor D)
- PHACTR3 (phosphatase and actin regulator 3)
- PPP1R17 (protein phosphatase 1 regulatory subunit 17)
- STEAP1B (STEAP family member 1B)
- ZNF521 (zinc finger protein 521)
- UGT2B11 (UDP glucuronosyltransferase family 2 member B11)
- ECT2L (epithelial cell transforming 2 like)
- TBX20 (T-box transcription factor 20)
- SCN1A (sodium voltage-gated channel alpha subunit 1)
- UBE2O (ubiquitin conjugating enzyme E2 O)
- UGT2B4 (UDP glucuronosyltransferase family 2 member B4)
- ADAMTS7 (ADAM metallopeptidase with thrombospondin type 1 motif 7)
- ANGPT1 (angiopoietin 1)
- PECR (peroxisomal trans-2-enoyl-CoA reductase)
- HIVEP3 (HIVEP zinc finger 3)
- GRXCR2 (glutaredoxin and cysteine rich domain containing 2)
- SLIT3 (slit guidance ligand 3)
- TESC (tescalcin)
- CRIP3 (cysteine rich protein 3)
- RNF207 (ring finger protein 207)
- SPHKAP (SPHK1 interactor, AKAP domain containing)
- GRM8 (glutamate metabotropic receptor 8)
- CORIN (corin, serine peptidase)
- LRP1 (LDL receptor related protein 1)
- IMPA2 (inositol monophosphatase 2)
- UGT2B7 (UDP glucuronosyltransferase family 2 member B7)
- OSBPL3 (oxysterol binding protein like 3)
- SLC36A2 (solute carrier family 36 member 2)
- PPARGC1B (PPARG coactivator 1 beta)
- POSTN (periostin)
- TRPC4 (transient receptor potential cation channel subfamily C member 4)
- COL6A2 (collagen type VI alpha 2 chain)
- A2M (alpha-2-macroglobulin)
- SH3RF2 (SH3 domain containing ring finger 2)
- TPGS2 (tubulin polyglutamylase complex subunit 2)
- STEAP1 (STEAP family member 1)
- TMEM65 (transmembrane protein 65)
- PITPNM2 (phosphatidylinositol transfer protein membrane associated 2)
- ANKRD9 (ankyrin repeat domain 9)
- CHRM2 (cholinergic receptor muscarinic 2)
- GRK5 (G protein-coupled receptor kinase 5)
- FBN2 (fibrillin 2)
- MMP23B (matrix metallopeptidase 23B)
- FGF12 (fibroblast growth factor 12)
- ZMAT4 (zinc finger matrin-type 4)
- MID1IP1 (MID1 interacting protein 1)
- CHST9 (carbohydrate sulfotransferase 9)
- PRELID2 (PRELI domain containing 2)
- RELB (RELB proto-oncogene, NF-kB subunit)
- G0S2 (G0/G1 switch 2)
- UGT2B10 (UDP glucuronosyltransferase family 2 member B10)
- SLC35F1 (solute carrier family 35 member F1)
- CEP85L (centrosomal protein 85L)
- PPP1R12B (protein phosphatase 1 regulatory subunit 12B)
- FBXW8 (F-box and WD repeat domain containing 8)
- PLA2G2A (phospholipase A2 group IIA)
- CCDC85A (coiled-coil domain containing 85A)
- MCTP2 (multiple C2 and transmembrane domain containing 2)
- ETNPPL (ethanolamine-phosphate phospho-lyase)
- ARHGAP22 (Rho GTPase activating protein 22)
- HTR4 (5-hydroxytryptamine receptor 4)
- LRRTM3 (leucine rich repeat transmembrane neuronal 3)
- LPCAT4 (lysophosphatidylcholine acyltransferase 4)
- TLN2 (talin 2)
- NDC80 (NDC80 kinetochore complex component)
- NFE2L3 (NFE2 like bZIP transcription factor 3)
- PDE1C (phosphodiesterase 1C)
- NRP1 (neuropilin 1)
- FN3K (fructosamine 3 kinase)
- GLIS3 (GLIS family zinc finger 3)
- TOX (thymocyte selection associated high mobility group box)
- FYCO1 (FYVE and coiled-coil domain autophagy adaptor 1)
- SLC1A2 (solute carrier family 1 member 2)
- CDIN1 (CDAN1 interacting nuclease 1)
- KCNIP1 (potassium voltage-gated channel interacting protein 1)

Set: PMC9528698-NIHMS1835045-supplement-Supp Table 12 17.Xlsx-Control TTN-Gene TTN
Study: PMC9528698
